# Regulation of T Cell Activation (GO:0050863)

Organism: Homo sapiens
Source: Enrichr library GO Biological Process 2026
Set type: genes annotated to a Gene Ontology biological process
Resource: http://www.geneontology.org/

Genes (83):
TNFRSF14 PAG1 CRTAM HLA-DQB2 CCDC88B FCHO1 HLA-DRA PYCARD LAX1 SIRPB1 LAG3 CBL IL4I1 EBI3 PTPN22 KLHL22 ILDR2 SIRPG LAPTM5 HLA-DRB4 LAT UFL1 SIRPA HLA-DOA CYRIB
TIGIT FBXO38 PDCD1 JAK3 PDCD1LG2 TNFSF8 CBLB HLA-DRB5 PRKCQ CD209 HLA-DRB3 TNFRSF1B HLA-DQA1 GPNMB CCL2 HLA-DPB1 CD2 DUSP3 HLA-DQA2 PTPN11 KAT2A THY1 METTL3 CD47 HLA-DRB1
SIT1 TNFSF11 CCL5 VTCN1 LGALS3 HLA-DQB1 CD4 HLA-DMB METTL14 PRKAA1 CTSG ABL1 HLA-DMA TNFSF9 PRELID1 LCK NR5A2 BTLA TNFSF18 CCR2 FYN YWHAG TIPE2 SPINK5 HLA-DPA1
FGL1 CTLA4 IL27 HLA-DOB TBX21 CD274 HSPD1 B2M
